Relations of Homo sapiens USP13 in curated interaction databases, through Pathway Commons

USP13 interacts with ACLY (BioGRID) [PMID 27892457]; AMFR (BioGRID) [PMID 24424410]; ATG16L1 (BioGRID) [PMID 37689310]; ATP6V1D (BioGRID) [PMID 33961781]; ATXN3 (IntAct/BioGRID) [PMID 19615732, 32814053]; AURKA (BioGRID) [PMID 33669244]; BAG6 (IntAct/BioGRID) [PMID 19615732, 24424410]; BRD4 (BioGRID) [PMID 32416067]; CACYBP (IntAct/BioGRID) [PMID 19615732]; CAMK2D (IntAct) [PMID 29426014]; CLK3 (BioGRID) [PMID 32453420]; CSNK2A1 (BioGRID) [PMID 36612196]; CTNNB1 (BioGRID) [PMID 30323974]; CWC15 (BioGRID) [PMID 35831314]; CYLD (IntAct/BioGRID) [PMID 19615732]; DAZAP2 (IntAct/BioGRID) [PMID 32296183]; DDX28 (BioGRID) [PMID 33961781]; DIABLO (IntAct/BioGRID) [PMID 19615732]; DLST (IntAct/BioGRID) [PMID 19615732]; DSC1 (BioGRID) [PMID 33334891]; DVL1 (IntAct/BioGRID/HPRD) [PMID 16169070]; DYRK1A (IntAct) [PMID 35914814]; EMID1 (BioGRID) [PMID 33961781]; ENTREP1 (IntAct) [PMID 34927784]; FAF2 (IntAct/BioGRID) [PMID 19615732].
USP13 interacts with FASN (BioGRID) [PMID 35898882]; FNBP1L (IntAct/BioGRID/HPRD) [PMID 16169070]; FUNDC2 (IntAct/BioGRID/HPRD) [PMID 16169070]; FZR1 (BioGRID) [PMID 35397714]; G3BP1 (BioGRID) [PMID 29567855, 36183834]; GET4 (BioGRID) [PMID 24424410]; HMGB1 (BioGRID) [PMID 36585612]; HNRNPM (BioGRID) [PMID 33334891]; HSPA4 (BioGRID) [PMID 33334891]; ITCH (IntAct/BioGRID) [PMID 19615732]; KCTD10 (IntAct/BioGRID) [PMID 19615732]; KCTD3 (IntAct/BioGRID) [PMID 19615732]; LAPTM5 (BIND/IntAct/BioGRID/HPRD) [PMID 15231748]; MCL1 (BioGRID) [PMID 29335437, 33627786, 34758305]; MDC1 (BioGRID) [PMID 28569838]; MITF (BioGRID) [PMID 34179099]; MOV10 (BioGRID) [PMID 22658674]; MRPL20 (IntAct/BioGRID/HPRD) [PMID 16169070]; MYC (BioGRID) [PMID 32453420]; MYO15A (IntAct/BioGRID/HPRD) [PMID 16169070]; NEDD8 (IntAct/BioGRID) [PMID 19615732]; NLRP3 (BioGRID) [PMID 33243234]; NPLOC4 (IntAct/BioGRID) [PMID 19615732]; OGDH (IntAct/BioGRID) [PMID 19615732, 27892457]; PABPC1 (BioGRID) [PMID 29567855].
USP13 interacts with PDS5A (BioGRID) [PMID 31010829, 33334891]; PLK1 (BioGRID) [PMID 25659891]; PMS1 (BioGRID) [PMID 17148452]; PRPF31 (BioGRID) [PMID 33334891]; PTEN (IntAct/DIP/BioGRID) [PMID 24270891, 26280536, 26453058, 31200745, 33378983]; PXN (BioGRID) [PMID 33243234]; RAD21 (IntAct/BioGRID) [PMID 28514442, 33334891, 33961781]; RAD23A (BioGRID) [PMID 19013454]; REC8 (BioGRID) [PMID 33961781]; RFFL (BioGRID) [PMID 30659120]; RNF4 (BioGRID) [PMID 29180619]; RPP25 (IntAct/BioGRID) [PMID 26186194, 28514442, 33961781]; SCCPDH (IntAct/BioGRID) [PMID 26186194, 28514442, 33961781]; SIAH2 (BioGRID) [PMID 21659512]; SKP2 (BioGRID) [PMID 21571647]; SMAD4 (BioGRID) [PMID 32434004]; SMC1A (IntAct/BioGRID) [PMID 19615732, 26496610, 31010829, 33334891, 35271311]; SMC3 (IntAct/BioGRID) [PMID 19615732, 26496610, 31010829, 33334891]; SNAI1 (BioGRID) [PMID 34872023]; SOCS1 (BioGRID) [PMID 33961781]; SPRR2C (BioGRID) [PMID 16169070]; SPRR2D (IntAct) [PMID 16169070]; SRP14 (BioGRID) [PMID 33961781]; STAG1 (BioGRID) [PMID 33334891]; STAG2 (BioGRID) [PMID 31010829, 33334891].
USP13 interacts with STAT1 (BioGRID) [PMID 23940278]; STING1 (BioGRID) [PMID 27801882]; SYNCRIP (IntAct/BioGRID) [PMID 26496610]; TARDBP (IntAct) [PMID 32814053]; TCAF1 (IntAct/BioGRID) [PMID 19615732]; THOC1 (BioGRID) [PMID 22939629]; THOC7 (BioGRID) [PMID 22939629]; TLR4 (BioGRID) [PMID 33195243]; TOPBP1 (BioGRID) [PMID 33592542]; TRIM55 (IntAct/BioGRID/HPRD) [PMID 11927605, 31391242]; TRIM63 (IntAct/BioGRID/HPRD) [PMID 11927605, 31391242]; TRIM67 (BioGRID) [PMID 36215168]; TRPC4 (BioGRID) [PMID 33961781]; TXN (BioGRID) [PMID 33241194]; UBC (IntAct/BioGRID) [PMID 22216260, 23314748, 28190767, 29567855, 29576527, 30659753 and 3 more]; UBE3C (BioGRID) [PMID 22939629]; UBL4A (IntAct/BioGRID) [PMID 19615732, 24424410]; UBQLN2 (BioGRID) [PMID 33277362]; UFD1 (IntAct/BioGRID) [PMID 19615732, 21571647]; UIMC1 (BioGRID) [PMID 28569838, 29396516]; USP5 (IntAct/BioGRID) [PMID 19615732, 31281542]; VCP (BioGRID) [PMID 24424410]; VIRMA (BioGRID) [PMID 29507755]; WAPL (BioGRID) [PMID 31010829, 33334891]; YTHDF2 (BioGRID) [PMID 26344197].
USP13 interacts with ZEB1 (BioGRID) [PMID 29119051]; ZHX2 (BioGRID) [PMID 36037364].